Cell type: Fibroblasts
Species: Homo sapiens
Database: PanglaoDB
Organ: Connective tissue
Germ layer: Mesoderm

Canonical markers (127):
- SCARA5 (scavenger receptor class A member 5)
- CXCL8 (C-X-C motif chemokine ligand 8)
- CCL11 (C-C motif chemokine ligand 11)
- FABP4 (fatty acid binding protein 4)
- LAMC1 (laminin subunit gamma 1)
- NOX4 (NADPH oxidase 4)
- CCL19 (C-C motif chemokine ligand 19)
- VIM (vimentin)
- LOX (lysyl oxidase)
- NNMT (nicotinamide N-methyltransferase)
- COL5A1 (collagen type V alpha 1 chain)
- GJB2 (gap junction protein beta 2)
- MMP14 (matrix metallopeptidase 14)
- PTCH1 (patched 1)
- COL14A1 (collagen type XIV alpha 1 chain)
- RUNX1 (RUNX family transcription factor 1)
- FBLN2 (fibulin 2)
- FOXF1 (forkhead box F1)
- CTHRC1 (collagen triple helix repeat containing 1)
- CD40 (CD40 molecule)
- P4HTM (prolyl 4-hydroxylase, transmembrane)
- KLF4 (KLF transcription factor 4)
- MGP (matrix Gla protein)
- PRKCD (protein kinase C delta)
- FN1 (fibronectin 1)
- NFATC1 (nuclear factor of activated T cells 1)
- MMP2 (matrix metallopeptidase 2)
- ADAMTS5 (ADAM metallopeptidase with thrombospondin type 1 motif 5)
- DDR2 (discoidin domain receptor tyrosine kinase 2)
- WIF1 (Wnt inhibitory factor 1)
- KLF2 (KLF transcription factor 2)
- SNHG18 (small nucleolar RNA host gene 18)
- IGF1 (insulin like growth factor 1)
- CELA1 (chymotrypsin like elastase 1)
- MDK (midkine)
- MMP3 (matrix metallopeptidase 3)
- POSTN (periostin)
- TWIST2 (twist family bHLH transcription factor 2)
- MEOX1 (mesenchyme homeobox 1)
- COL1A1 (collagen type I alpha 1 chain)
- CXCL14 (C-X-C motif chemokine ligand 14)
- DKK3 (dickkopf Wnt signaling pathway inhibitor 3)
- COL3A1 (collagen type III alpha 1 chain)
- PKD2 (polycystin 2, transient receptor potential cation channel)
- NFAT5 (nuclear factor of activated T cells 5)
- COL8A1 (collagen type VIII alpha 1 chain)
- NFKB1 (nuclear factor kappa B subunit 1)
- TNXB (tenascin XB)
- CD44 (CD44 molecule (IN blood group))
- CYP1B1 (cytochrome P450 family 1 subfamily B member 1)
- INMT (indolethylamine N-methyltransferase)
- FKBP10 (FKBP prolyl isomerase 10)
- CD55 (CD55 molecule (Cromer blood group))
- RIPK3 (receptor interacting serine/threonine kinase 3)
- CCN4 (cellular communication network factor 4)
- FOSB (FosB proto-oncogene, AP-1 transcription factor subunit)
- SPON2 (spondin 2)
- KLF9 (KLF transcription factor 9)
- LUM (lumican)
- VTN (vitronectin)
- COL12A1 (collagen type XII alpha 1 chain)
- P4HA1 (prolyl 4-hydroxylase subunit alpha 1)
- DPT (dermatopontin)
- C1S (complement C1s)
- IGFBP6 (insulin like growth factor binding protein 6)
- PRG4 (proteoglycan 4)
- CDH11 (cadherin 11)
- ITIH5 (inter-alpha-trypsin inhibitor heavy chain 5)
- VEGFA (vascular endothelial growth factor A)
- PDGFRB (platelet derived growth factor receptor beta)
- FSTL1 (follistatin like 1)
- MEDAG (mesenteric estrogen dependent adipogenesis)
- FOSL2 (FOS like 2, AP-1 transcription factor subunit)
- PDGFRA (platelet derived growth factor receptor alpha)
- PBX1 (PBX homeobox 1)
- ZEB2 (zinc finger E-box binding homeobox 2)
- EGR1 (early growth response 1)
- CCN2 (cellular communication network factor 2)
- IGFBP3 (insulin like growth factor binding protein 3)
- ANGPTL2 (angiopoietin like 2)
- FBN1 (fibrillin 1)
- FRZB (frizzled related protein)
- PCSK6 (proprotein convertase subtilisin/kexin type 6)
- HHIP (hedgehog interacting protein)
- NT5E (5'-nucleotidase ecto)
- EFEMP1 (EGF-like fibulin extracellular matrix protein 1)
- GSTM5 (glutathione S-transferase mu 5)
- FLI1 (Fli-1 proto-oncogene, ETS transcription factor)
- TCF21 (transcription factor 21)
- COL6A3 (collagen type VI alpha 3 chain)
- STAT3 (signal transducer and activator of transcription 3)
- SPARC (secreted protein acidic and cysteine rich)
- HAS1 (hyaluronan synthase 1)
- THY1 (Thy-1 cell surface antigen)
- CEBPB (CCAAT enhancer binding protein beta)
- S100A4 (S100 calcium binding protein A4)
- NR4A2 (nuclear receptor subfamily 4 group A member 2)
- GSN (gelsolin)
- SERPINH1 (serpin family H member 1)
- COL15A1 (collagen type XV alpha 1 chain)
- CCR2 (C-C motif chemokine receptor 2)
- EN1 (engrailed homeobox 1)
- NGF (nerve growth factor)
- PRRX1 (paired related homeobox 1)
- ERCC1 (ERCC excision repair 1, endonuclease non-catalytic subunit)
- PTX3 (pentraxin 3)
- CD248 (CD248 molecule)
- TBX20 (T-box transcription factor 20)
- FGF2 (fibroblast growth factor 2)
- COL5A2 (collagen type V alpha 2 chain)
- ENTPD2 (ectonucleoside triphosphate diphosphohydrolase 2)
- ELN (elastin)
- HIF1A (hypoxia inducible factor 1 subunit alpha)
- FMO2 (flavin containing dimethylaniline monoxygenase 2)
- COL1A2 (collagen type I alpha 2 chain)
- PI16 (peptidase inhibitor 16)
- DCN (decorin)
- COL6A2 (collagen type VI alpha 2 chain)
- CTSK (cathepsin K)
- DPEP1 (dipeptidase 1)
- KLF6 (KLF transcription factor 6)
- CKAP4 (cytoskeleton associated protein 4)
- ASPN (asporin)
- NR4A1 (nuclear receptor subfamily 4 group A member 1)
- GREM1 (gremlin 1, DAN family BMP antagonist)
- TCF4 (transcription factor 4)
- LAMB1 (laminin subunit beta 1)

Other markers (44):
- ABI3 (ABI family member 3)
- ACKR3 (atypical chemokine receptor 3)
- ADAM33 (ADAM metallopeptidase domain 33)
- ADAMTS10 (ADAM metallopeptidase with thrombospondin type 1 motif 10)
- ARAP1 (ArfGAP with RhoGAP domain, ankyrin repeat and PH domain 1)
- CCN3 (cellular communication network factor 3)
- CD300E (CD300e molecule)
- CLEC3B (C-type lectin domain family 3 member B)
- COL13A1 (collagen type XIII alpha 1 chain)
- COL4A3 (collagen type IV alpha 3 chain)
- COL4A4 (collagen type IV alpha 4 chain)
- COL7A1 (collagen type VII alpha 1 chain)
- COPZ2 (coat protein complex I subunit zeta 2)
- CXCL3 (C-X-C motif chemokine ligand 3)
- DKK1 (dickkopf Wnt signaling pathway inhibitor 1)
- EDN3 (endothelin 3)
- ENO3 (enolase 3)
- FAP (fibroblast activation protein alpha)
- FBLN7 (fibulin 7)
- FGR (FGR proto-oncogene, Src family tyrosine kinase)
- FIBIN (fin bud initiation factor homolog)
- FKBP7 (FKBP prolyl isomerase 7)
- HCK (HCK proto-oncogene, Src family tyrosine kinase)
- HGF (hepatocyte growth factor)
- IL1R1 (interleukin 1 receptor type 1)
- IL34 (interleukin 34)
- IL6 (interleukin 6)
- ITGAL (integrin subunit alpha L)
- LAMA2 (laminin subunit alpha 2)
- LRRK1 (leucine rich repeat kinase 1)
- MFAP5 (microfibril associated protein 5)
- OAF (out at first homolog)
- PALLD (palladin, cytoskeletal associated protein)
- PAMR1 (peptidase domain containing associated with muscle regeneration 1)
- PENK (proenkephalin)
- PIP4K2A (phosphatidylinositol-5-phosphate 4-kinase type 2 alpha)
- RARRES2 (retinoic acid receptor responder 2)
- SERPINB10 (serpin family B member 10)
- SLC6A13 (solute carrier family 6 member 13)
- TBX18 (T-box transcription factor 18)
- THBS2 (thrombospondin 2)
- TNFRSF1B (TNF receptor superfamily member 1B)
- TREML4 (triggering receptor expressed on myeloid cells like 4)
- UCP2 (uncoupling protein 2)
